Cebpb (CCAAT/enhancer binding protein beta) (part 8 of 8)
Mus musculus, UniBind robust binding sites

Method: ChIP-seq peaks with a well-placed motif match, within 1000 bases of a transcription start site; from most of the collection's experiments

Genes with a site, most supported first, continued:
Pnpla3, Nup50, Fbln1, Trmu, Gm49548, Tbc1d22a, ENSMUSG00000115918, Pim3, Cimap1b, C230037L18Rik, ENSMUSG00000096784, Gm49541, Zcrb1, Pphln1, ENSMUSG00000116058, Gm49172, Arid2, 1700031M16Rik, Fkbp11, Kmt2d, Gm25999, Gm49458, Racgap1, Dip2b, Slc11a2,
ENSMUSG00000084688, Csrnp2, Scn8a, Krt86, Krt74, Map3k12, Calcoco1, Mir615, Hoxc4, Gm10830, ENSMUSG00000101356, D930007P13Rik, Nfe2, Mir148b, Pde1b, Gm37186, Crebbp, Pam16, Nudt16l1, Gm16861, Gm41414, Abat, Hapstr1, Rmi2, 4930509G22Rik,
ENSMUSG00000115936, Mir193b, Parn, Gm49517, Snai2, Clxn, ENSMUSG00000069315, ENSMUSG00000116213, Ube2v2, Dnm1l, Spag6l, Sdf2l1, Ube2l3, Gm24927, ENSMUSG00000088993, Ccdc74a, Fam246a, Dgcr2, Gm20518, Dgcr8, ENSMUSG00000089044, Gnb1l, Rtl10, Gm49601, ENSMUSG00000060811,
ENSMUSG00000105160, Iglv2, Or2m13, A930003A15Rik, ENSMUSG00000099233, Gm49598, Parl, Gm16618, Camk2n2, Gm18770, Ephb3, Gm5962, Gm5809, Dnajb11, Tbccd1, C730014E05Rik, Gm6640, Gm18896, Gm4524, Gmnc, Mb21d2, Gm32679, Gm25375, Xxylt1, Gm536,
Gm49713, Wdr53, Fbxo45, Muc13, 1600019K03Rik, Parp9, Dtx3l, ENSMUSG00000096342, ENSMUSG00000096823, Stfa1, Cstdc6, ENSMUSG00000094639, Fstl1, Btnl12, Lrrc58, Gpr156, Gm17103, Gm15575, ENSMUSG00000081824, ENSMUSG00000082570, Gm15713, Gm49734, Gm49735, Sidt1, Spice1,
Cd200r1, ENSMUSG00000062284, Abhd10, Gm15640, Cd96, Gm49771, Bbx, Gm8900, Impg2, Gm15840, ENSMUSG00000097876, Tbc1d23, St3gal6, Gm26019, Or5k1b, Crybg3, Gm52985, Gm25986, Cggbp1, ENSMUSG00000093149, ENSMUSG00000116811, Gm49640, Gm49651, Gm30790, Mir155,
Gm6278, Gm23994, Krtap13-21, Krtap13-24, Krtap14, Gm49704, Gm49727, ENSMUSG00000087354, Olig2, ENSMUSG00000116782, A930006K02Rik, Gm49626, ENSMUSG00000116834, Kcne2, 1700048M11Rik, ENSMUSG00000116964, Gm49722, Gm49643, Ets2, Get1, Sh3bgr, Prdm15, Gm10232, ENSMUSG00000023795, ENSMUSG00000116941,
Gm34035, Dynlt1a, Ccr6, 1700010I14Rik, Mrpl18, Tcp1, ENSMUSG00000116655, ENSMUSG00000097379, Fpr2, Fpr3, Vmn1r235, Zfp53, 9330136K24Rik, Zfp943, Zfp942, Zscan10, Grep1, Gm50058, ENSMUSG00000117488, ENSMUSG00000098964, Pdpk1, Syngr3, Nme3, 4930541O19Rik, Gm50312,
ENSMUSG00000117741, Wfikkn1, Cuta, Rps10, ENSMUSG00000085846, Cdkn1a, Cpne5, Gm50248, ENSMUSG00000118119, Pde9a, Gm30571, Gm17572, Cyp4f39, Cyp4f17, ENSMUSG00000091968, ENSMUSG00000091515, Zfp81, BC051226, Tapbp, Rgl2, Ring1, Mir219a-1, Gm26940, Mir219c, Brd2,
Gm20493, H2-Eb2, H2-Ea, Atf6b, Tnxb, C4a, Dxo, Whr1, Ehmt2, Ly6g5c, Gm23442, Ltb, Mir6973a, Lta, Gm18733, Gm52987, Ddr1, ENSMUSG00000093921, 2310061I04Rik, Gm16279, ENSMUSG00000073405, BC023719, H2-T3, Gm20545, Zfp57,
ENSMUSG00000088819, Gabbr1, Gm19807, Or2h1b, Or11a4, Gm25104, Or12d2, Or14s1-ps1, Or1o11, Or14j9, Or10al2, Gm49834, ENSMUSG00000098082, 9130008F23Rik, ENSMUSG00000073394, Dlk2, Crip3, Dnph1, Cul7, Gm15556, Trem4, Treml4, Gm45330, Gm9191, Gm49913,
Gm18648, Pot1b, Mydgf, Mir6977, Mllt1, Khsrp, Dennd1c, Gm49856, Fbxl17, Man2a1, ENSMUSG00000092908, ENSMUSG00000117229, ENSMUSG00000117296, Gm47471, ENSMUSG00000097154, Gm49910, Snord92, Gm22858, Snord53, Alk, Gm4948, Gm9351, Yipf4, Gm31818, Gpatch11,
Cdc42ep3, Gm24240, Rpl21-ps7, Mta3, ENSMUSG00000117611, Abcg8, Abcg5, Six2, ENSMUSG00000100345, Gm18832, Stpg4, Msh2, Kcnk12, Gm26612, Gtf2a1l, ENSMUSG00000117635, Gm6225, Gm26865, Gm26682, Gm50065, ENSMUSG00000080543, ENSMUSG00000117519, Mir1893, Gm28529, ENSMUSG00000117425,
Gm18763, ENSMUSG00000092097, Gm18526, Gm7532, Cetn1, Thoc1, Rock1, Snrpd1, Gm49968, Rmc1, Gm15956, Gm7599, Hrh4, Gm29992, ENSMUSG00000055795, ENSMUSG00000117613, E430002N23Rik, Gm15485, Gm15328, Dtna, Ino80c, Gm38410, Mir187, ENSMUSG00000095437, Slc39a6,
Elp2, Syt4, Polr2d, Gm26533, ENSMUSG00000097363, Mir6361, Brd8, Kif20a, Kdm3b, Gm50145, ENSMUSG00000100320, Gm41693, Hbegf, ENSMUSG00000102836, Pcdha9, Pcdha10, Gm24401, Gm4949, Gm50349, Gm41708, Prelid2, Gm18086, Plac8l1, Spink1, ENSMUSG00000117902,
Spink5, Trim36, ENSMUSG00000103616, Cdo1, Ap3s1, Atg12, Gm50223, Gm5095, Snx2, Gm19466, Gm50361, Zfp608, Gm6942, Gm50385, ENSMUSG00000118153, Gm50289, Lmnb1, Gm18739, 2210409D07Rik, Mir6355, Gm18217, ENSMUSG00000118538, Gm4841, F830016B08Rik, Myoz3,
Gm46637, Lncbate10, Arhgef37, Gm50128, Napg, ENSMUSG00000095778, ENSMUSG00000118045, Gm50368, Gm50228, Chmp1b, Tubb6, Gm50260, 4930546C10Rik, Mbd2, Gm18963, Smad2, Hdhd2, Ark2n, ENSMUSG00000056682, Gm50195, Sall3, Gm27239, ENSMUSG00000088143, Gm31265, ENSMUSG00000118060,
ENSMUSG00000118200, Gm37216, Gm7289, Cbln2, ENSMUSG00000117779, Aldh3b3, Top6bl, B4gat1, Rin1, Gm5242, Gm31166, Gm37376, Znhit2, Tm7sf2, ENSMUSG00000083458, Batf2, Kcnk4, Fkbp2, Nudt22, Trpt1, Spindoc, Mir6991, Lgals12, Zbtb3, Ints5,
Asrgl1, ENSMUSG00000024658, Gm50321, Syt7, Tmem138, Cyb561a3, Ddb1, Tkfc, Cd6, Tmem109, Zp1, Ms4a12, Or10v9, Or4d10b, Or4d10c, Or5a21, Gm47243, Gm24521, Gm15962, Gm37997, Gm50136, Gm22144, Gm50310, Gm16216, Gm34432,
Dmrt3, 1700048O14Rik, 4931403E22Rik, Gm35438, Gm26942, ENSMUSG00000068466, Plgrkt, Ermp1, Mlana, Gm26046, Uhrf2, Gldc, ENSMUSG00000118374, ENSMUSG00000084512, ENSMUSG00000080678, Ifit3, Ifit1bl1, Gm50147, ENSMUSG00000114235, Ppp1r3c, Fgfbp3, Gm42723, Tbc1d12, Cyp2c55, ENSMUSG00000093303,
Cyp2c68, Gm16027, Dntt, Gm23113, Ubtd1, Cnnm1, Gm47936, ENSMUSG00000025194, Gm50323, Gm20538, Ndufb8, Gm20395, ENSMUSG00000100417, Fbxw4, Fgf8, Gbf1, Fbxl15, Cuedc2, Ina, Calhm2, ENSMUSG00000117697, Gm25644, ENSMUSG00000088855, 1700001K23Rik, Smndc1,
ENSMUSG00000117768, Smc3, Acsl5, Vwa2, Gm50270, ENSMUSG00000087002, ENSMUSG00000087956, Vax1, Nanos1, Meig1, ENSMUSG00000086670, Celf2, Gata3un, Atp5f1c, Kin, Gm23877, Gm37343, Itga8, ENSMUSG00000099246, Gm37160, Gm38273, Gm37437, Plxdc2, ENSMUSG00000081619, Gm13332,
Msrb2, Otud1, ENSMUSG00000091457, ENSMUSG00000098575, Gm13375, ENSMUSG00000092811, Il36g, Pnpla7, Mrpl41, Gm38287, Tor4a, Tubb4b, Uap1l1, Ptgds, Bmyc, Glt6d1, Gm13563, Pmpca, Entr1, Notch1, Med22, Rpl7a, Cacfd1, AA645442, Col5a1,
Pierce1, Gtf3c5, Gfi1b, Ddx31, Gtf3c4, Dync2i2, Endog, ENSMUSG00000099041, Crat, Aif1l, Nup214, Uck1, Mir199b, Dnm1, Gm13413, Eeig1, Mir1954, Sh2d3c, ENSMUSG00000085397, C230014O12Rik, Hspa5, Hc, Glo1-ps, ENSMUSG00000081841, Lhx6,
ENSMUSG00000081496, Or1u1-ps1, Or1j15, Psmb7, Rpl35, Lrp1b, ENSMUSG00000098566, ENSMUSG00000100135, Gm13478, ENSMUSG00000083866, Kif5c, Nmi, Gm13522, Gm24549, ENSMUSG00000084938, 4930555B11Rik, Acvr1c, ENSMUSG00000091922, 5330411J11Rik, Gm13572, ENSMUSG00000088340, Psmd14, Gm13564, ENSMUSG00000085029, Gm13629,
ENSMUSG00000087467, Gm13614, Sp5, Erich2, Erich2os, Tlk1, Itga6, Sp3, Ola1, Chrna1os, ENSMUSG00000084791, Lnpk, ENSMUSG00000087205, Hoxd13, Hoxd8, Nfe2l2, E030042O20Rik, ENSMUSG00000081833, Plekha3, ENSMUSG00000084101, Frzb, Gm24461, Gm28675, Gm13692, Zdhhc5,
Gm49332, ENSMUSG00000111736, Or5aq7, ENSMUSG00000081853, Or12e9, Or5w12, Or4c110, Or4a78, Or4c10b, Or4c3, Or4x12, Pacsin3, Ckap5, ENSMUSG00000083951, Ext2, Mir129-2, Mir129b, Ttc17, Gm13905, Ldlrad3, Trim44, ENSMUSG00000082845, ENSMUSG00000078091, Gm13885, Eif3m,
Them7, ENSMUSG00000105450, Gm22813, ENSMUSG00000077480, Gm13914, Gm45346, Bbox1, Lpcat4, Nop10, ENSMUSG00000085448, Gm28493, Gm28494, Rhov, Oip5os1, Ndufaf1, ENSMUSG00000082029, Rpap1, Mapkbp1, Gm28042, ENSMUSG00000087458, Jmjd7, Vps39, Tgm5, Frmd5, Trim69,
Gm14086, Mir147, 4930517E11Rik, Myef2, Slc12a1, Secisbp2l, Gm17555, Blvra, Stard7, Kcnip3, Gm14010, Fbln7, ENSMUSG00000092719, Zc3h8, AI847159, ENSMUSG00000085485, Il1bos, ENSMUSG00000081888, ENSMUSG00000084328, Tmem239, Ptpra, Gm11037, Gm14282, Prnd, Rassf2,
Slc23a2, Tmem230, Chgb, Platr3, Gm36967, Jag1, Gm28214, ENSMUSG00000085911, Ndufaf5, Esf1, Gm11673, Rrbp1, Dzank1, Rbbp9, Gm11759, Gm24221, Gm14120, Cst8, Gm38221, Zfp120, Zfp442, Zfp345, Pygb, Gm14142, Nanp,
ENSMUSG00000087433, Snph, Tmem74b, Scrt2, Srxn1, Csnk2a1, Sox12, Plagl2, Asxl1, 2500004C02Rik, Bpifa3, Gm14215, ENSMUSG00000085317, Myl9, Rbl1, ENSMUSG00000081740, Gm25129, Gm14201, Srsf6, Sgk2, ENSMUSG00000096635, Gm11454, Ada, Acot8, Zswim3,
Ctsa, Neurl2, Zfp334, ENSMUSG00000085618, ENSMUSG00000088926, Trp53rkb, Arfgef2, Gm17096, Gm14250, Gm14249, Aurka, Cstf1, Npepl1, Nelfcd, Atp5f1e, Prelid3b, Osbpl2, Lama5, ENSMUSG00000074507, Sox18, ENSMUSG00000098307, Gm37918, Gm8826, 1700010I02Rik, Hey1,
Ythdf3, Gm37523, ENSMUSG00000103441, Gm24704, Gm26040, ENSMUSG00000069074, Gm38362, Gm38080, Gm2979, Cldn11, Kcnmb2, Kcnmb3, Sox2, Sox2ot, Gm42693, Atp11b, Zfp267, Pou5f1-rs11, Smim43, ENSMUSG00000081705, ENSMUSG00000054779, Gm43414, Rps23-ps1, Gm42753, ENSMUSG00000087457,
Ankrd50, ENSMUSG00000076385, ENSMUSG00000105360, Fundc2b, Gm38047, Gm38044, Gm7977, Ndufc1, Naa15, Gm10728, ENSMUSG00000102808, Gm20402, Gm10293, Gm37007, Gm24851, Trpc4, Supt20, Gm25132, 4933417G07Rik, ENSMUSG00000083538, Gm26671, Gm43437, Commd2, ENSMUSG00000105226, Med12l,
Gm43570, Aadacl2, Gm18427, Gm24382, Gm37589, Gm37719, B430305J03Rik, Gm8388, Mme, Gmps, Vmn2r1, Veph1, Gfm1, Gm42568, Schip1, Kpna4, Arl14, Zbbx, Platr10, Gm6677, Gm43326, 4921511C10Rik, Gask1b, ENSMUSG00000093226, Lrat,
Gm7115, Snord73a, Gm37207, Hapln2, Glmp, Bglap3, Bglap2, Bglap, ENSMUSG00000104333, ENSMUSG00000078684, Gon4l, Scamp3, ENSMUSG00000094489, Muc1, Trim46, Efna4, ENSMUSG00000097004, Dcst2, Gm15417, Gm55835, Gm8969, Gatad2b, ENSMUSG00000105350, Gm43595, Snapin,
Gm37087, Gm37752, Sprr2d, Sprr2e, Sprr1a, Lce1e, Lce1g, Crct1, Mrpl9, Gm26279, Mir8099-1, Gabpb2, Gm16740, Aph1a, Gm22027, Pex11b, Gm42957, Gm43222, Bcl9, Or13l2, Chd1l, Gm43075, Gm17651, Gm42717, Tbx15,
Man1a2, Cd101, Gm43465, Gm42538, Gm42678, Tspan2, Tspan2os, Gm43063, Gm43060, Gm10964, Gm23077, Magi3, ENSMUSG00000104768, Gm43585, Gm24223, 4930564D02Rik, Ddx20, Gm43848, ENSMUSG00000104835, Chil3, Gm43071, Gm35507, Kcna3, Prok1, Lamtor5,
Slc6a17, ENSMUSG00000106359, Gstm5, 4933431E20Rik, Cyb561d1, Psrc1, Gm12522, ENSMUSG00000088185, Gm43435, ENSMUSG00000092718, Gpsm2, Gm13865, Gm12535, ENSMUSG00000104607, Agl, ENSMUSG00000093054, ENSMUSG00000096196, Gm43609, Abca4, Gm43744, ENSMUSG00000065132, Gm9381, Gm43750, Gm43751, Gm28543,
Gm9396, Gm43210, Gm42837, Etnppl, Gm43350, Lef1, Cyp2u1, ENSMUSG00000097761, ENSMUSG00000106069, ENSMUSG00000097031, Gm43036, Mir6380, Gm43088, Gm19708, 4930579F01Rik, 0610031O16Rik, Adh6b, 4930425O10Rik, Bmpr1b, 4930519L02Rik, Gm33651, Gm43616, Clca3a2, ENSMUSG00000097183, Gm43334,
Gm10288, Ttll7, 4930555A03Rik, Gm43617, Gm40182, 5730460C07Rik, Asb17, Gm42942, Gm43527, Zranb2, ENSMUSG00000105834, Uba52rt, Penk, ENSMUSG00000085996, Cyp7a1, Gm37689, ENSMUSG00000096388, Gm23423, ENSMUSG00000086233, 1700123O12Rik, Cfap418, ENSMUSG00000082676, Cibar1, Decr1, ENSMUSG00000084190,
Gm11874, Ripk2, Usp45, Mms22l, Gm11906, ENSMUSG00000081789, ENSMUSG00000083887, Platr9, 1700009N14Rik, ENSMUSG00000090839, Nol6, Gm24837, ENSMUSG00000065873, Kif24, Nudt2, Dnai1, Rpp25l, Vcp, Sit1, ENSMUSG00000084274, ENSMUSG00000102880, Polr1e, Frmpd1, ENSMUSG00000093185, Gm22055,
Gm12411, Tstd2, Trim14, Gm16731, Gm568, Anks6, Invs, ENSMUSG00000061619, Or13c25, Or13d1, Nipsnap3a, Abca1, Tal2, Zfp462, ENSMUSG00000089286, Zkscan16, Gm12529, Hsdl2, E130308A19Rik, Inip, Mup11, Mup22, ENSMUSG00000094948, Ambp, Akna,
Tex48, Gm11216, Astn2, Gm11403, Gm11221, Gm11224, ENSMUSG00000088367, ENSMUSG00000085034, ENSMUSG00000081391, Gm11268, Psip1, Gm10154, Gm12421, Ifna6, Gm12602, Gm12607, Gm12629, Gm12635, ENSMUSG00000085209, Gm12655, Plaa, ENSMUSG00000085377, Atg4c, ENSMUSG00000104479, Cachd1,
Gm12793, Mier1, Dnai4, 4921539E11Rik, 4930456L15Rik, ENSMUSG00000089065, ENSMUSG00000085549, Mir6397, Zyg11a, Gm12737, Gm12811, 9630013D21Rik, Gm12830, ENSMUSG00000085323, Cyp4a31, Atpaf1, Lurap1, Ipp, Tmem69, ENSMUSG00000070834, ENSMUSG00000085749, Gm12828, Atp6v0b, Gm12853, Or13p4,
Or13p3, Or13p8, Gm12959, Gm8439, Gm45579, Cited4, Smap2, ENSMUSG00000083104, Yrdc, 1110065P20Rik, Gm12931, Eva1b, Gm25323, Gm12935, 5730409E04Rik, Gm12941, Gjb3, Sync, Zbtb8a, Tssk3, Fam229a, Marcksl1, Ccdc28b, Ptp4a2, Pum1,
Snord85, Ptpru, ENSMUSG00000102602, Gm12999, Zpld2, Ncmap, Rcan3, Cnr2, Gale, Gm24362, Zfp46, Hnrnpr, C1qb, C1qa, Gm13002, Hspg2, 1700095J12Rik, Pla2g2d, Otud3, Pax7, Gm26226, ENSMUSG00000103366, Fam131c, Zbtb17, Gm13053,
Pramel13, ENSMUSG00000096864, Gm13135, Cenps, Pgd, Lzic, Nmnat1, ENSMUSG00000085787, Hes2, ENSMUSG00000098385, Icmt, Tnfrsf14, Ski, Acap3, Pusl1, Mir200b, 9430015G10Rik, Perm1, ENSMUSG00000096042, Gm8706, Gatad1, Gm43112, Steap2, Adam22, Slc25a40,
Gm42684, Gm38242, Sema3e, Gm52805, Gnai1, Gm43216, Fam185a, Ccdc146, Gm16113, Gm43722, ENSMUSG00000105987, Asb10, ENSMUSG00000089475, Gm18343, ENSMUSG00000105052, Gm21680, Gm43611, ENSMUSG00000106229, Cgref1, Gm9970, Zfp512, ENSMUSG00000106950, Gm43811, ENSMUSG00000107211, Ppp1cb,
Yes1, ENSMUSG00000107277, Gm43852, Prr14l, Maea, Nat8l, 4930557J02Rik, Zfyve28, Cfap99, Gm22847, ENSMUSG00000085166, Mir3097, Hgfac, Dok7, E130018O15Rik, Gm15650, Ablim2, Psapl1, Tada2b, Cfap184, Ppp2r2c, Evc, Gm42552, Gm43182, Prom1,
Ncapg, 1600023N17Rik, Gm43201, Gm43200, Gm43648, Kcnip4, Gm42461, Gm43177, Anapc4, Gm42640, ENSMUSG00000105903, Gm43628, Gm43289, Gm43290, Gm24399, Gm43793, Gm43792, Limch1, Gm43281, Gm43282, Grxcr1, Gabrb1, ENSMUSG00000105489, Gm43499, Gm42732,
ENSMUSG00000106958, Lnx1, Gm18593, ENSMUSG00000107061, Gm28865, ENSMUSG00000106756, Gm43658, Gm31049, Gm42673, ENSMUSG00000104537, ENSMUSG00000096303, Gm43515, Adamts3, Afm, Ppbp, Cxcl15, Areg, Parm1, Gm43039, Cdkl2, Gm25290, ENSMUSG00000060183, Mir6415, Gm20500, Sowahb,
Gm43172, Gm43682, Gm42604, Gm24623, Gm43148, Gm43145, Paqr3, Gm42759, Gm35394, ENSMUSG00000089627, Gm43787, Thoc2l, Abcg3, Gm26519, Gm43818, Gm43817, Gm42915, Gm17937, Zfp644, Gm28039, Gm43422, Gm22557, Brdt, ENSMUSG00000072769, Zfp932,
ENSMUSG00000097863, Plcxd1, Pgam5, Mir7026, ENSMUSG00000099130, Gm42489, ENSMUSG00000104538, Crybb1, ENSMUSG00000104576, Lhfpl7, ENSMUSG00000104705, ENSMUSG00000086302, Gm42789, Gm57857, Unc119b, Pop5, Rnf10, Bicdl1, Cit, ENSMUSG00000086055, Gm13839, Srrm4os, ENSMUSG00000086047, Gm43637, Gm37028,
Fbxo21, Hrk, Spring1, Rnft2, Gm30657, 1700081H04Rik, Gm5563, Rbm19, Gm15690, Gm24671, Gm42866, Pptc7, Gm43301, Anapc5, Rnf34, Psmd9, ENSMUSG00000089389, Pitpnm2os2, Mtrfr, Gm42633, Gm37700, Slc15a4, Gm43474, Zfp11, Mrps17,
Gm42588, Gm43018, Gm43186, ENSMUSG00000072576, Syna, Limk1, Wbscr25, Stx1a, Bcl7b, ENSMUSG00000106913, Gm42731, Ccl26, Ccl24, ENSMUSG00000094372, Ift22, Cldn15, Muc3a, Mospd3, Gm15502, Azgp1, Smok3a, Smok3b, Gm43493, Zfp157, A430033K04Rik,
Tmem184a, Gm43704, Foxk1, Radil, Mmd2, Fbxl18, Spdye4b, Rbak, Gm42501, ENSMUSG00000045345, ENSMUSG00000105150, Gm2314, Lnx2, Plut, Gm43156, Gm15721, ENSMUSG00000106956, Ubl3, Gm15408, Gm15411, Gm43332, Gm43450, Zar1l, Pds5b, Gm26013,
Gm8675, ENSMUSG00000107387, Calcr, ENSMUSG00000107828, Sdhaf3, Gm26774, Gm43961, Tmem168, Gm44411, Cav1, ENSMUSG00000093902, ENSMUSG00000098525, ENSMUSG00000098570, ENSMUSG00000098791, Cttnbp2, Fam3c, ENSMUSG00000096721, Gm8945, Lmod2, ENSMUSG00000095596, Hilpda, Spmip1, Cep41, ENSMUSG00000098260, Gm44296,
Gm13848, Gm13864, Stmp1, ENSMUSG00000029837, D630045J12Rik, Zc3hav1l, Hipk2, Parp12, 4930599N23Rik, Gm43479, Gm26833, Gm18964, Gm5409, Trbj1-1, Trbj1-2, Trbd1, Sval2, Fam131b, Gm44284, Epha1, Gm44470, Gm44253, Gm43887, ENSMUSG00000107853, Zfp956,
Gm16630, Gm38804, Gimap8, Igf2bp3, Gm43980, Fam221a, Gm26289, C530044C16Rik, Gm32479, ENSMUSG00000108236, Hoxa6, Hoxa13, Gm44434, ENSMUSG00000081872, ENSMUSG00000087670, Gm24230, Vmn1r20, Gm44389, ENSMUSG00000107968, Prdm5, ENSMUSG00000085689, ENSMUSG00000107799, Il12rb2, Igkv9-119, Igkv11-114,
Igkv2-112, Gm42612, Igkv10-95, Igkv10-94, Gm42925, Igkv4-90, Gm42543, Igkv12-67, Igkv4-51, Igkv12-42, Tmem150a, Rnf181, Mat2a, Particl, Gm38114, Gm37736, Kcmf1, Gm26640, ENSMUSG00000107880, Gm44286, ENSMUSG00000108264, Gm22530, Mrpl19, Gm32591, Gm43981,
Gm43985, Ino80b, Bola3, Dguok, Gm25054, Gm7498, ENSMUSG00000107926, ENSMUSG00000081669, Smyd5, Pcbp1, Gfpt1, Gm44417, Gm43904, ENSMUSG00000108120, Gm45140, Gm44168, ENSMUSG00000047046, Eefsec, ENSMUSG00000107561, Podxl2, Gm44178, Gm1965, Vmn1r40, Vmn1r45, Nup210,
Wnt7a, ENSMUSG00000108804, Gm44629, Tmem43, Chchd4, Gm44711, Gm22312, Lrig1, Uba3, ENSMUSG00000065017, Mitf, ENSMUSG00000107614, ENSMUSG00000107514, Gm23234, Gxylt2, Ppp4r2, Chl1, ENSMUSG00000094357, Il5ra, Setmar, Sumf1, Gm38167, Mir7042, Gm43866, Plxnd1,
Washc2, 9530062K07Rik, Marchf8, Gm44957, Gm23527, ENSMUSG00000090549, Zfp239, Csgalnact2, ENSMUSG00000118520, Bcl2l13, Gm4651, Gm44148, Dppa3, Cd163, ENSMUSG00000095732, C1s2, Ptpn6, Lrrc23, P3h3, Lag3, Pianp, Chd4, Iffo1, Mrpl51, Ncapd2,
Cd9, Kcna5, Gm18995, ENSMUSG00000106843, Gm18609, ENSMUSG00000037827, Gm44420, Gm44216, ENSMUSG00000030363, Clec2h, Gm44067, ENSMUSG00000098728, Clec2g, BC064078, Gm43914, Clec7a, Klrc1, Klra8, Klra14-ps, Klra13-ps, Gm6600, Gm44149, Gm44247, Gm43984, Bcl2l14,
Apold1, Fam234b, ENSMUSG00000082691, ENSMUSG00000065187, ENSMUSG00000071141, H4c16, Gm43969, Gm44069, ENSMUSG00000107567, Gm44106, Plcz1, Capza3, ENSMUSG00000107487, Gm44155, Plekha5, Gm11077, Gm43927, Gm7384, Spx, Gm44306, Etnk1, Gm23272, ENSMUSG00000087302, ENSMUSG00000072677, Gm22792,
Gm26666, Gm43910, Tuba3b, Gm43931, ENSMUSG00000085414, Gm44085, 4732416N19Rik, ENSMUSG00000070995, ENSMUSG00000095288, Gm43908, Gm15781, Dennd5b, Bicd1, Ndufa3, Mir3572, Gm18973, Tmem86b, Kmt5c, Gm24537, Rpl28, Gm36210, ENSMUSG00000109549, Vmn1r57, Zfp583, Vmn2r-ps35,
Vmn1r67, Vmn1r-ps49, Gm3774, Rps5, Obox4-ps3, Gtpbp4-ps1, Obox4-ps38, Ccdc9, Gm45508, Calm3, Pnma8c, Hif3a, Gm45150, Ercc2, A930016O22Rik, Apoc4, Apoc2l, Nectin2, Cblc, Vmn1r178, Vmn1r180, Vmn1r181, Zfp109, Cadm4, Ethe1,
Zfp575, Lypd3, Cd177, Rabac1, Mir7048, Erf, ENSMUSG00000108553, Mir1191, Sertad1, Zfp974, Zfp850, Eid2, Rps16, ENSMUSG00000077711, Acp7, Ccer2, Psmd8, Mir1964, Zfp383, ENSMUSG00000083669, ENSMUSG00000109049, Krtdap, Ffar3, Gm17077, Gm10640,
ENSMUSG00000099536, Lrp3, Cep89, Nudt19, Pdcd5, ENSMUSG00000074903, Gm44539, ENSMUSG00000070606, Klk9, Klk1b21, Clec11a, Nr1h2, Cpt1c, Snord32a, ENSMUSG00000065628, Snord34, Mir5121, Kash5, Trpm4, Gm45478, Spaca4, Abcc6, Kcnj11, Gm45310, Tph1,
Gm45085, Mrgprb2, Csrp3, Gm44913, ENSMUSG00000108519, ENSMUSG00000094923, ENSMUSG00000096893, ENSMUSG00000095154, Gm9445, Gm3307, Apba2, Tjp1, Snrpa1, Chsy1, Gm10974, Gm45098, Cers3, Lysmd4, 1700112J16Rik, Lrrc28, Gm44886, ENSMUSG00000094854, Gm39033, Slco3a1, 0610006L08Rik,
Agbl1, Det1, ENSMUSG00000108791, Fanci, Kif7, Ap3s2, ENSMUSG00000097699, Gm45203, Vps33b, Gm44851, Gm45718, Sec11a, Gm37829, ENSMUSG00000109194, Gm20744, Gm32850, Gm45056, Gm10610, Tmc3, Vmn2r-ps78, Gm45541, Gm44846, ENSMUSG00000094780, ENSMUSG00000062235, Gm44907,
Gm45182, Gm45131, Gm45201, Ints4, Uvrag, Gm45185, Gm45012, Map6, Gm26705, Atg16l2, Mir139, Inppl1, ENSMUSG00000073985, Gm45319, Lamtor1, Tomt, Lrrc51, Trpc2, Gm18255, Gm45399, Or51d1, Or51e2, Or51f23b, Or51f5, Gm15120,
Or51ab3, ENSMUSG00000083967, Or51q1c, Or51i1, Gm24846, Trim5, Gm45471, Or56b1, Or52x1, Cavin3, Gm45667, Or2ag17, Or2ag1, Gm45040, Lmo1, Nrip3, ENSMUSG00000089306, Gm45819, Irag1, ENSMUSG00000085049, ENSMUSG00000110207, Gm15994, Pth, Far1os, Acsm2,
Gm25217, Gm44740, Gm44745, ENSMUSG00000108551, Gm45093, Nsmce1, Gm17137, Nfatc2ip, Atp2a1, Tufm, Fimp1, ENSMUSG00000108617, ENSMUSG00000000486, Srcap, Ctf2, Prss8, Trim72, ENSMUSG00000087530, Itgax, Gm32816, Gm44674, Hmx2, Lhpp, Gm15582, D7Ertd443e,
Dock1, Gm6249, Cfap46, Scart2, Zfp941, Gm45299, Gm22019, Cdhr5, Sct, Tmem80, Deaf1, Gatd1, Muc6, Brsk2, Dusp8, ENSMUSG00000109958, Krtap5-26, Gm49369, ENSMUSG00000099240, Gm37364, Phlda2, Gm44999, Ano1, Fgf15, ENSMUSG00000108977,
Mrgprf, Zfp358, Gm49320, Cers4, Gm5739, Gm30954, Gm2448, Gm44799, Myo16, ENSMUSG00000109258, ENSMUSG00000108847, Ankrd10, Mir7238, Spaca7b, Gm15875, Gm33326, Tubgcp3, 4931415C17Rik, Proz, 1700029H14Rik, ENSMUSG00000068631, Gm45770, Defb34, Defa-ps15, Gm6483,
2610005L07Rik, Defa39, ENSMUSG00000095507, Defb50, ENSMUSG00000109938, Gm15816, Sfrp1, Zmat4, Gm45164, Gm44620, Adam18, Gm26208, Gm17484, Gm45692, Gm45251, Thap1, 4933433F19Rik, Mak16, Pofut3, Saraf, ENSMUSG00000110178, Tnks, Gm8291, Gm45626, Gm45301,
Gm16793, G630064G18Rik, ENSMUSG00000081316, Gm6213, Gm45660, Gm16192, ENSMUSG00000110155, ENSMUSG00000109759, Stox2, ENSMUSG00000098402, Wwc2, Gm45341, Gm23666, Gm45554, Vegfc, 4930518J21Rik, ENSMUSG00000110289, Gm18066, Gm24580, Tll1, Tktl2, Gm16330, Npy5r, Gm24677, Gm22018,
Gm45780, Gm10033, Gm25661, Yjefn3, Armc6, Sugp2, Arrdc2, Kcnn1, ENSMUSG00000077563, Mir7067, Ocel1, Ano8, Cyp4f18, ENSMUSG00000083922, Gm45820, ENSMUSG00000074235, Arhgap10, ENSMUSG00000097882, Ttc29, Gm47209, Gm30329, ENSMUSG00000098688, Gm45872, Rnf150, Ddx39a,
Mir1199, Rln3, ENSMUSG00000074215, Brme1, Cc2d1a, Junb, Hook2, Man2b1, Gm45316, Vps35, Orc6, Itfg1, Phkb, Cbln1, Gm2694, Nkd1, Gm19935, Irx3, ENSMUSG00000046413, Gm45335, ENSMUSG00000110714, Gm53022, Ccl17, Dok4, Zfp319,
Mmp15, Gm45854, ENSMUSG00000110489, Gm45297, ENSMUSG00000078006, Gm45887, Cmtm2a, ENSMUSG00000110642, Cmtm4, Rrad, Gm33023, ENSMUSG00000099465, Gm24629, Plekhg4, Ripor1, Thap11, Psmb10, Cdh1, ENSMUSG00000102271, Nfat5, Zfhx3, Gm17720, Hydin, ENSMUSG00000097409, Clec18a,
Gm24793, Mir1957b, ENSMUSG00000110455, Gm45789, Mir7077, Plcg2, Gm38416, ENSMUSG00000110494, Hsbp1, Kcng4, Cox4i1, Emc8, Gm27021, Gm26815, Cbfa2t3, Gm15899, Gm10612, Gm45894, Chmp1a, Spata33, Zfp276, Drc4, ENSMUSG00000094541, Taf5l, ENSMUSG00000089745,
Agt, Arv1, Ttc13, Disc1, Map3k21, Irf2bp2, Rbm34, Nrp1, Mir1903, AV064505, Yap1, Gm45494, Trpc6, Gm16833, Arhgap42, ENSMUSG00000111061, Gm47535, Sesn3, Endod1, Fut4, ENSMUSG00000059658, Gm16302, Izumo1r, Naalad2, Or7e176,
Zfp560, ENSMUSG00000110910, Gm53025, Gm50491, Mir1900, Gm47079, Pde4a, S1pr5, Gm48303, Slc44a2, Carm1, Prkcsh, Odad3, Zfp599, Gm39307, Gm16165, ENSMUSG00000111275, Gm48272, Snx19, ENSMUSG00000111109, Adamts8, Gm18820, ENSMUSG00000111166, Kcnj5, Gm37474,
Gm37082, Gm31871, Gm27166, Gm47785, Gm38217, Gm25630, ENSMUSG00000088605, Pate11, Gm47963, Or8a1b, Or8b9, ENSMUSG00000110602, Or8g51, Or10d4b, ENSMUSG00000111305, Or6x1, Zfp202, Gm48277, Gm21915, Gm48565, Mir125b-1, Gm28119, ENSMUSG00000110981, Gm36799, Gm36855,
ENSMUSG00000110808, ENSMUSG00000105072, Vps11, Gm47230, Treh, Cd3g, Cd3d, Tmprss4, Mir7086, ENSMUSG00000110767, ENSMUSG00000111669, Cldn25, Zw10, ENSMUSG00000105991, Gm11149, Plet1, Sik2, 2010007H06Rik, Pou2af3, 4933407I05Rik, ENSMUSG00000099213, Exph5, Cul5, Gm16124, ENSMUSG00000110867,
Crabp1, Hykk, Tmem266, Cimap1c, Snupn, Prmt2ip, Scamp5, Rpp25, Ubl7, Loxl1, ENSMUSG00000093473, Tmem202, Gm48805, Lrrc49, Larp6, Gm47923, 4933433G08Rik, ENSMUSG00000111297, Map2k5, Gm22455, ENSMUSG00000095868, Dpp8, ENSMUSG00000111712, Mtfmt, Fbxl22,
Rab8b, Rps27l, ENSMUSG00000089450, Tln2, Gm47110, C2cd4a, ENSMUSG00000088587, Mir3109, Gm28731, ENSMUSG00000098915, ENSMUSG00000098412, ENSMUSG00000099310, Prtg, Gm37234, Rsl24d1, Gm27189, Arpp19, Gnb5, ENSMUSG00000111348, Gm22938, ENSMUSG00000098888, 5730403I07Rik, Gsta2, Mto1, ENSMUSG00000111363,
Gm28620, ENSMUSG00000092581, ENSMUSG00000111827, Senp6, ENSMUSG00000097241, Sh3bgrl2, Gm2109, Gm29164, Rwdd2a, Pgm3, ENSMUSG00000093074, Mrap2, ENSMUSG00000093937, Trim43a, ENSMUSG00000096191, 9330159M07Rik, ENSMUSG00000096473, Plscr1l1, 4933400C23Rik, Chst2, ENSMUSG00000101281, Gm28424, ENSMUSG00000100825, Trpc1, Xrn1,
ENSMUSG00000097777, Gm38375, Gm28924, ENSMUSG00000102097, Pxylp1, Nmnat3, ENSMUSG00000103452, Mras, Cep63, Anapc13, Ryk, Gm47427, Gm29600, ENSMUSG00000085168, ENSMUSG00000099773, Cpne4, Alas1, Gm33564, Iqcf1, Rbm15b, Gm22454, Naa80, Cdhr4, Gm20662, Mir191,
Dalrd3, Prkar2a, Shisa5, Gm7628, ENSMUSG00000098956, Smarcc1, Setd2, Prss44, Prss50, Cripto, ENSMUSG00000077156, 4930545L08Rik, Mir128-2, Gm47950, 4930520O04Rik, ENSMUSG00000097821, Cnot10, Cmtm7, Osbpl10, Gadl1, Gm2415, Vill, Gm47320, 4930516B21Rik, Gm47043,
Gm49427, Ctnnb1, Nktr, Zbtb47, ENSMUSG00000097820, Ccdc13, 1700048O20Rik, Gm49343, Gm47117, Tmem42, Gm9856, Gm49323, Slc6a20b, Ccr9, Slc6a20a, Gm17200, Ccr5, ENSMUSG00000110834, Shroom4, Mir1198, Hdac6, Gm25481, Gm25728, ENSMUSG00000083439, ENSMUSG00000118509,
ENSMUSG00000118439, ENSMUSG00000104809, Gm14569, Rhox1, ENSMUSG00000080942, Gm16383, ENSMUSG00000082005, Gm14577, Gria3, Gm14619, Pabir2, Fgf13, Slitrk2, ENSMUSG00000099108, ENSMUSG00000085284, Cd99l2, Slc6a8, Or7r1, Fundc2, Gm23320, Tbl1x, Tmem47, Il1rapl1, Pola1, Gspt2,
Msn, Ar, ENSMUSG00000099037, Yipf6, Dlg3, Slc7a3, Gm24061, Il2rg, ENSMUSG00000092463, Zmym3, Pin4, Fam236c, ENSMUSG00000031325, Tsix, Xist, Abcb7, Atrx, Gm14857, Gm14836, Chmp1b2, Mir361, H2ab3, Cldn34c1, Gm14983, Mir3112,
Trmt2b, Taf7l, Rpl36a, Armcx2, ENSMUSG00000083223, Bex4, Pwwp3b, ENSMUSG00000071680, Gm15031, Capn6, ENSMUSG00000105967, Dcx, Amot, Htr2c, Ribc1, Smc1a, Kantr, ENSMUSG00000064999, Klf8, ENSMUSG00000055109, Eif1ax, ENSMUSG00000092898, Phka2, ENSMUSG00000080394, Gm23786,
Syap1, ENSMUSG00000082598, Gm7199, Ca5b, Gpm6b, Gm1720, ENSMUSG00000087340, Tmsb4x, Msl3, Arhgap6, Hccs
